microRNA set: Efr3b
Species: Mus musculus
Database: miEAA, miRTarBase mature

microRNAs (24):
mmu-miR-706, mmu-miR-804, mmu-miR-10a-5p, mmu-miR-876-5p, mmu-miR-3475-3p, mmu-miR-3089-5p, mmu-miR-7b-5p, mmu-miR-330-5p, mmu-miR-665-3p, mmu-miR-326-3p, mmu-miR-709, mmu-miR-5125, mmu-miR-5114, mmu-miR-339-5p, mmu-miR-1195, mmu-miR-5133, mmu-miR-298-5p, mmu-miR-3110-5p, mmu-miR-10b-5p, mmu-miR-1199-5p, mmu-miR-149-5p, mmu-miR-216b-5p, mmu-miR-363-5p, mmu-miR-5135
